aminophospholipid flippase activity
Homo sapiens, Harmonizome dataset GO Molecular Function Annotations 2025

Link: http://amigo.geneontology.org/amigo/term/GO:0015247
Set type: molecular function
Association: gene-molecular function associations from curated gene annotations
Measurement: association by literature curation

Genes (7):
ATP11A, ATP11C, ATP8A1, ATP8A2, ATP8B1, CDC50A, CDC50B
